Organism: Homo sapiens
Source: ChEA3 tissue library, prostate
Content: genes co-expressed with the factor in samples of this tissue

Co-expressed genes (300):
RIOK1, AC129778.2, NKX6-2, TTC36, RPF2, RP11-10G12.2, XX-CR54.1, PRMT2IP, RP11-734E19.1, TBCAP3, OR7E14P, SRPK2P1, RPL13AP6, MESD, FOXH1, RP11-90O23.1, PHKG1, NPM1P4, RSU1P2, BRICD5, SPDYE7P, MGC2752, BCDIN3D, ENOX2, RPL23AP57,
SUN3, DGCR6, DGAT1, DPP6, RP11-315D16.2, DEGS2, RP11-290O12.1, ANKRD20A17P, CTC-479C5.12, TEKT3, LL0XNC01-131B10.2, RP11-480O10.2, ARL14EP, PSMD7, RP11-24B13.2, PTGDR2, RP11-130L8.3, KRTAP5-4, RP1-296G17.3, THOC2, AIPL1, RMND5B, PHKG2, SIX3, GS1-309P15.4,
RP4-785G19.2, RP11-113I24.1, GP1BB, ST13P15, YWHAEP1, HMGB1P1, SMDT1, DBIL5P, ST13P2, RP11-345J4.5, DHRS7B, RP11-542C16.2, HS3ST1, GBP1P1, RPL21P122, CCDC174, RPL5P9, P2RY11, RP11-48B14.1, CTC-484M2.1, RPL23AP38, RP5-928E24.4, TMEM41A, MTND4P30, SHC1P2,
BRD7P2, ANKRD19P, EMILIN3, SH2D7, DNAJC17, RSPH9, RPL12P12, NR1I3, ANKRD22, EIF5B, DND1, MIEN1, CTU1, RP11-23E10.4, U47924.6, RP11-692M12.5, CCDC74BP1, FUZ, RPL13, KLLN, OR8B6P, RPL12P27, GABBR2, SLC60A2P1, PAICSP1,
AC111200.2, MRGBP, CRLF2, SUPT4H1, SLC25A48, CCDC59, RP11-356M20.2, RP11-983G14.3, MMP24, RP11-93O17.2, METRN, SLC13A1, RPS8P10, RNASEK-C17orf49, PPP1R27, GINS2, GGTA2P, AC091492.2, FRG1CP, DNASE2, PPM1N, POLD4, FOXP3, TENT4B, AC009950.1,
PTMAP1, ZNF257, RP11-434D2.9, BAZ1A, FAM133DP, SPAAR, RP11-36C20.1, SYT14, NUCLEOLIN, JMJD8, RPL12P42, RP11-43P5.1, MPV17L2, AL354828.1, C17orf67, SLC39A4, RPL12P13, CTD-2192J16.22, RAD52, PSMD10P2, SRD5A3, CD72, HMGN1P38, HAUS5, B3GNT4,
SLA2, PIGBOS1, FAM221B, FRG1FP, HMGB1P5, ECE2, RP11-354K4.1, CWF19L2, AD000671.6, CCL15, CTD-2090I13.3, PPP1R14D, CSTL1, LYPD4, ST13P3, RP11-820K3.2, GOLGA6L5P, RPP38, TMEM223, PURA, CHST5, AC008686.1, CCDC34, THTPA, SHCBP1L,
ITFG2, RAD9A, LIN7B, CABP7, NR2C2AP, GAGE1, RPGRIP1, DALRD3, HMGN1P37, GCC1, TYW2, SPECC1L-ADORA2A, SNRNP48, RPSAP75, TM7SF2, CTC-260F20.3, NAA15, BNIP3P1, GPATCH1, FRG1EP, YBX1P1, TMEM191C, KRT42P, RXFP1, PRRG3,
NAP1L6P, GCNA, RPL5P12, EIF5AL1, MYL10, COG7, MYLK4, DLEC1, EXOSC9, USP27X, FIP1L1, ARHGAP19-SLIT1, CIMIP2A, FUT2BP, SRP72P1, SMC3, IWS1, RPL23AP31, EIF2S2P2, GEMIN7, PIGM, CYP4F3, RPL5P24, PTRH1, RPL13AP3,
RPS26, HDDC2, BCL7A, GFER, KNOP1P4, HOATZ, SLC49A3, FAM110A, COPS6, UBE2V1, PRPF40A, HMGN1P14, RP11-628J14.1, TIMM8B, B3GAT2, NMT1, TIMM22, COA8, OGFOD2, IMP4, C5orf63, LSMEM2, ABCF1, RP11-3B12.4, TTC39C,
FIMP1, RP11-234N17.1, ZNF414, FGF8, DDX46, SDAD1, RP11-578F21.4, ANAPC7, GAGE12E, MBD4, DNAJB12, MMAB, TIMM50, CEP104, NDUFS6, MTRF1L, GPR85, ZNF526, MPHOSPH10, RP11-64B16.2, PLEKHA3, NPB, NIPAL1, RP11-701I24.1, KCTD19,
CDADC1, FBXO33, CTD-2062F14.2, STK16, MNS1, TTLL2, NENF, CHMP4C, TMEM239, ING2, ZNF20, SRP72, SLC4A1APP1, LIPT2, CENPK, RP11-1081M5.3, QTGAL, CMB9-22P13.1, BRAP, CCDC107, SLC7A9, TREX2, PPP2R2A, SNRNP35, FIBP

Transcription factor: ZNF600 (zinc finger protein 600)
